Organism: Mus musculus
Source: Mouse Genome Informatics, Mammalian Phenotype annotations of single-gene genotypes
Further genes annotated only to more specific terms: 1083

Genes whose perturbation gives this phenotype (123):
- Acan (aggrecan): Acan<cmd>/Acan<cmd>
- Acp5 (acid phosphatase 5, tartrate resistant): Acp5<tm1Ahdm>/Acp5<+> PMID:8898228
- Adamts6 (ADAM metallopeptidase with thrombospondin type 1 motif 6): Adamts6<em1(IMPC)Mbp>/Adamts6<em1(IMPC)Mbp>
- Alx4 (aristaless-like homeobox 4): Alx4<lst-Alb>/Alx4<+> PMID:9636085
- Ank (progressive ankylosis): Ank<ank>/Ank<ank> PMID:7276519
- Axin2 (axin 2): Axin2<tm1b(KOMP)Wtsi>/Axin2<tm1b(KOMP)Wtsi>
- b2b3077.2Clo: b2b3077.2Clo/b2b3077.2Clo
- b2b3077Clo: b2b3077Clo/b2b3077Clo
- B9d1 (B9 protein domain 1): B9d1<tm1d(EUCOMM)Wtsi>/B9d1<tm1d(EUCOMM)Wtsi> PMID:21763481
- Bda (bald arthritic): Bda/Bda
- Cacnb1 (calcium channel, voltage-dependent, beta 1 subunit): Cacnb1<tm1Rgg>/Cacnb1<tm1Rgg> PMID:8943043
- Carm1 (coactivator-associated arginine methyltransferase 1): Carm1<m9Bei>/Carm1<m9Bei> PMID:23968836; Carm1<m9Bei>/Carm1<m9Bei> PMID:35736367
- Cbs (cystathionine beta-synthase): Cbs<tm1Unc>/Cbs<tm1Unc> PMID:7878023
- Chuk (conserved helix-loop-helix ubiquitous kinase): Chuk<tm1Mka>/Chuk<tm1Mka> PMID:10195896; Chuk<tm1Aki>/Chuk<tm1Aki> PMID:10195895; Chuk<tm1Ver>/Chuk<tm1Ver> PMID:10346820; 2 more
- cl: cl/cl
- Clspn (claspin): Clspn<tm1(KOMP)Vlcg>/Clspn<+> PMID:36240068
- Col11a1 (collagen, type XI, alpha 1): Col11a1<em1(IMPC)Bay>/Col11a1<em1(IMPC)Bay>
- Col1a1 (collagen, type I, alpha 1): Col1a1<tm1.1Jcm>/Col1a1<+> PMID:10608859
- Col2a1 (collagen, type II, alpha 1): Col2a1<mc13>/Col2a1<mc13> PMID:25541700
- Crebbp (CREB binding protein): Crebbp<tm1Sis>/Crebbp<+> PMID:9294190
- Csf1r (colony stimulating factor 1 receptor): Csf1r<tm1Ers>/Csf1r<tm1Ers> PMID:15312244
- Cxcr4 (C-X-C motif chemokine receptor 4): Cxcr4<em1(IMPC)Mbp>/Cxcr4<em1(IMPC)Mbp>
- Cyp26b1 (cytochrome P450, family 26, subfamily b, polypeptide 1): Cyp26b1<tm1Hmd>/Cyp26b1<tm1Hmd> PMID:15030763; Cyp26b1<tm1.1Ptk>/Cyp26b1<tm1.1Ptk> PMID:17584971
- Cyp51 (cytochrome P450, family 51): Cyp51<tm1.1Bfro>/Cyp51<tm1.1Bfro> PMID:21705796
- Dbf (doublefoot): Dbf/Dbf<+> PMID:9758139
- Disp1 (dispatched RND transporter family member 1): Disp1<icb>/Disp1<icb> PMID:15576405
- Dpf2 (double PHD fingers 2): Dpf2<tm1b(EUCOMM)Hmgu>/Dpf2<tm1b(EUCOMM)Hmgu>
- Eif3c (eukaryotic translation initiation factor 3, subunit C): Eif3c<Xs>/Eif3c<+>
- Elavl1 (ELAV like RNA binding protein 1): Elavl1<tm1b(EUCOMM)Hmgu>/Elavl1<tm1b(EUCOMM)Hmgu>
- En1 (engrailed 1): En1<tm1Alj>/En1<tm1Alj> PMID:8684466; En1<tm3(En2)Alj>/En1<tm3(En2)Alj> PMID:8684466; En1<tm1Gld>/En1<tm1Gld> PMID:10477289
- Esrp1 (epithelial splicing regulatory protein 1): Esrp1<em1(IMPC)Mbp>/Esrp1<em1(IMPC)Mbp>
- Ext1 (exostosin glycosyltransferase 1): Ext1<Gt(LST064)Byg>/Ext1<Gt(LST064)Byg> PMID:11431694
- Fgf18 (fibroblast growth factor 18): Fgf18<tm1Dor>/Fgf18<tm1Dor> PMID:11937493
- Fgfr1 (fibroblast growth factor receptor 1): Fgfr1<tm2Jrt>/Fgfr1<tm2Jrt> PMID:9694798; Fgfr1<tm1Jrt>/Fgfr1<tm2Jrt> PMID:9694798; Fgfr1<tm4Jrt>/Fgfr1<tm4Jrt> PMID:9694798; 2 more
- Fgfr1op2 (FGFR1 oncogene partner 2): Fgfr1op2<em1(IMPC)Mbp>/Fgfr1op2<em1(IMPC)Mbp>
- Fkbp8 (FK506 binding protein 8): Fkbp8<tm1Kei>/Fkbp8<tm1Kei> PMID:18459960
- Fmn1 (formin 1): Fmn1<tm1.1Zllr>/Fmn1<tm1.1Zllr> PMID:15198975; Fmn1<ld-Lsk>/Fmn1<ld-Lsk> PMID:17554679
- Fras1 (Fraser extracellular matrix complex subunit 1): Fras1<rdf>/Fras1<rdf> PMID:26813283
- Frem2 (Fras1 related extracellular matrix protein 2): Frem2<my-F11>/Frem2<my-F11> PMID:16087869; Frem2<my>/Frem2<my>
- Frs2 (fibroblast growth factor receptor substrate 2): Frs2<tm1Schl>/Frs2<tm1Schl> PMID:15569927
- Fuz (fuzzy planar cell polarity protein): Fuz<em1(IMPC)Mbp>/Fuz<em1(IMPC)Mbp>
- Gdf5 (growth differentiation factor 5): Gdf5<bp-H>/Gdf5<bp-H> PMID:5949834; Gdf5<Bp-5J>/Gdf5<+>
- Gli3 (GLI-Kruppel family member GLI3): Gli3<TgBR>/Gli3<TgBR> PMID:12112872; Gli3<tm1Urt>/Gli3<tm1Urt> PMID:23644062
- Gm29348 (predicted gene 29348): Gm29348<em1Smun>/Gm29348<em1Smun> PMID:33568816; Gm29348<em2Smun>/Gm29348<em2Smun> PMID:33568816; Gm29348<em4Smun>/Gm29348<em4Smun> PMID:33568816
- Grem1 (gremlin 1, DAN family BMP antagonist): Grem1<tm1Rmh>/Grem1<tm1Rmh> PMID:12808456
- Grhl2 (grainyhead like transcription factor 2): Grhl2<em1(IMPC)Mbp>/Grhl2<em1(IMPC)Mbp>
- Grip1 (glutamate receptor interacting protein 1): Grip1<eb>/Grip1<eb>
- Hoxa13 (homeobox A13): Hoxa13<tm1Mrc>/Hoxa13<tm1Mrc> PMID:11684655; Hoxa13<tm1.1Mrc>/Hoxa13<tm1.1Mrc> PMID:11684655; Hoxa13<tm1Mrc>/Hoxa13<+> PMID:11684655
- Idua (iduronidase, alpha-L): Idua<tm1Clk>/Idua<tm1Clk> PMID:9660052
- Ifitm5 (interferon induced transmembrane protein 5): Ifitm5<em1Pmof>/Ifitm5<+> PMID:29174564; Ifitm5<tm1Pmof>/Ifitm5<em1Pmof> PMID:29174564
- Ift172 (intraflagellar transport 172): Ift172<avc1>/Ift172<wim> PMID:21653639
- Ift27 (intraflagellar transport 27): Ift27<tm1b(EUCOMM)Hmgu>/Ift27<tm1b(EUCOMM)Hmgu> PMID:25446516
- Inpp5e (inositol polyphosphate-5-phosphatase E): Inpp5e<tm1.1(KOMP)Vlcg>/Inpp5e<tm1.1(KOMP)Vlcg>
- Isyna1 (myo-inositol 1-phosphate synthase A1): Isyna1<em1(IMPC)Bay>/Isyna1<em1(IMPC)Bay>
- Itgb1 (integrin beta 1 (fibronectin receptor beta)): Itgb1<tm2Son>/Itgb1<tm2Son> PMID:9553049; Itgb1<tm2Son>/Itgb1<tm2Son> PMID:12620989
- Kif1b (kinesin family member 1B): Kif1b<tm1b(KOMP)Wtsi>/Kif1b<tm1b(KOMP)Wtsi>
- Lama5 (laminin, alpha 5): Lama5<tm1Jhm>/Lama5<tm1Jhm> PMID:9852162; Lama5<Gt1Jhm>/Lama5<Gt1Jhm> PMID:16365040
- Lgi4 (leucine-rich repeat LGI family, member 4): Lgi4<clp>/Lgi4<clp> PMID:16341215
- Lnpk (lunapark, ER junction formation factor): Lnpk<Ul>/Lnpk<Ul> PMID:8978061
- Lrp5 (low density lipoprotein receptor-related protein 5): Lrp5<tm1Jsak>/Lrp5<tm1Jsak> PMID:12509515
- Lrp6 (low density lipoprotein receptor-related protein 6): Lrp6<tm1.2Cjz>/Lrp6<tm1.2Cjz> PMID:19653321; Lrp6<tm1.2Cjz>/Lrp6<Gt(Ex187)Byg> PMID:19653321
- Lxl2: Lxl2/Lxl2<+>
- m12Bei: m12Bei/m12Bei PMID:23968836
- Med1 (mediator complex subunit 1): Med1<tm1Mpk>/Med1<tm1Mpk> PMID:14500757; Med1<tm1.1Mpk>/Med1<tm1.1Mpk> PMID:14500757
- Meox2 (mesenchyme homeobox 2): Meox2<tm1Vpa>/Meox2<tm1Vpa> PMID:10403250
- Mhdaali026: Mhdaali026/Mhdaali026
- Mhdaali028: Mhdaali028/Mhdaali028
- Mhdaali25: Mhdaali25/Mhdaali25
- Mymx (myomixer, myoblast fusion factor): Mymx<em1Shcs>/Mymx<em1Shcs> PMID:28569755
- Nabp2 (nucleic acid binding protein 2): Nabp2<tm1b(KOMP)Wtsi>/Nabp2<tm1b(KOMP)Wtsi>
- Nog (noggin): Nog<tm1Amc>/Nog<tm1Amc> PMID:16598734
- Nos3 (nitric oxide synthase 3, endothelial cell): Nos3<tm1Weo>/Nos3<tm1Weo> PMID:9843834
- Nsdhl (NAD(P) dependent steroid dehydrogenase-like): Nsdhl<Bpa-1H>/Nsdhl<+> PMID:6682087
- Papss2 (3'-phosphoadenosine 5'-phosphosulfate synthase 2): Papss2<em1(IMPC)Bay>/Papss2<em1(IMPC)Bay>
- Pax3 (paired box 3): Pax3<Sp-1Xzg>/Pax3<Sp-1Xzg> PMID:21867959
- Pbx1 (pre B cell leukemia homeobox 1): Pbx1<tm1.1Febe>/Pbx1<tm1.1Febe> PMID:17082260
- Pcgf3 (polycomb group ring finger 3): Pcgf3<em1(IMPC)Bay>/Pcgf3<em1(IMPC)Bay>
- Pcsk5 (proprotein convertase subtilisin/kexin type 5): Pcsk5<b2b585Clo>/Pcsk5<b2b585Clo>; Pcsk5<tm1b(KOMP)Mbp>/Pcsk5<tm1b(KOMP)Mbp>
- Pedm52: Pedm52/Pedm52
- Pkdcc (protein kinase domain containing, cytoplasmic): Pkdcc<tm1.1Mask>/Pkdcc<tm1.1Mask> PMID:19465597
- Porcn (porcupine O-acyltransferase): Porcn<tm1.2Lcm>/Porcn<tm1.2Lcm> PMID:25451153
- Psen1 (presenilin 1): Psen1<tm1.1(KOMP)Vlcg>/Psen1<tm1.1(KOMP)Vlcg>
- Pth1r (parathyroid hormone 1 receptor): Pth1r<tm1Hmk>/Pth1r<tm3Hmk> PMID:12050144
- Pygo2 (pygopus 2): Pygo2<tm1b(EUCOMM)Wtsi>/Pygo2<tm1b(EUCOMM)Wtsi>
- Rab34 (RAB34, member RAS oncogene family): Rab34<tm1b(EUCOMM)Hmgu>/Rab34<tm1b(EUCOMM)Hmgu>
- Rdh10 (retinol dehydrogenase 10 (all-trans)): Rdh10<m366Asp>/Rdh10<m366Asp> PMID:19879845; Rdh10<tm1.1Ics>/Rdh10<tm1.1Ics> PMID:21930923; Rdh10<tm2Ics>/Rdh10<tm2Ics> PMID:21930923
- Reck (reversion-inducing-cysteine-rich protein with kazal motifs): Reck<tm1.1Noda>/Reck<tm2.2Noda> PMID:23213437
- Rela (Rela proto-oncogene, NFKB subunit): Rela<tm1.1Gho>/Rela<tm1.1Gho> PMID:18408078
- Rgl1 (ral guanine nucleotide dissociation stimulator,-like 1): Rgl1<em1(IMPC)Mbp>/Rgl1<em1(IMPC)Mbp>
- Ror2 (receptor tyrosine kinase-like orphan receptor 2): Ror2<tm1Ymi>/Ror2<tm1Ymi> PMID:14745966; Ror2<tm1Anec>/Ror2<tm1Anec> PMID:18353862; Ror2<em1(IMPC)Mbp>/Ror2<em1(IMPC)Mbp>
- Rspo2 (R-spondin 2): Rspo2<ftls>/Rspo2<ftls> PMID:22610508
- Ryr1 (ryanodine receptor 1, skeletal muscle): Ryr1<tm1Tno>/Ryr1<tm1Tno> PMID:7515481
- S1pr1 (sphingosine-1-phosphate receptor 1): S1pr1<tm1Rlp>/S1pr1<tm1Rlp> PMID:11032855
- Sc5d (sterol-C5-desaturase): Sc5d<N224K>/Sc5d<N224K>; Sc5d<b2b3462Clo>/Sc5d<b2b3462Clo>
- Shh (sonic hedgehog signaling molecule): Shh<tm1Chg>/Shh<tm1Chg> PMID:15105374; Shh<Dsh>/Shh<tm1Chg> PMID:15841179
- Slc25a1 (solute carrier family 25 (mitochondrial carrier, citrate transporter), member 1): Slc25a1<tm1b(EUCOMM)Wtsi>/Slc25a1<tm1b(EUCOMM)Wtsi>
- Slc26a2 (solute carrier family 26 (sulfate transporter), member 2): Slc26a2<em1(IMPC)Bay>/Slc26a2<em1(IMPC)Bay>
- Slc35d1 (solute carrier family 35 (UDP-glucuronic acid/UDP-N-acetylgalactosamine dual transporter), member D1): Slc35d1<tm2b(EUCOMM)Hmgu>/Slc35d1<tm2b(EUCOMM)Hmgu>
- Slmap (sarcolemma associated protein): Slmap<em1(IMPC)J>/Slmap<em1(IMPC)J>
- smc (spondylo-metaphyseal chondrodysplasia): smc/smc
- Smpd3 (sphingomyelin phosphodiesterase 3, neutral): Smpd3<fro>/Smpd3<fro> PMID:6801109; Smpd3<fro>/Smpd3<fro> PMID:22945695
- Snx3 (sorting nexin 3): Snx3<tm1.1(KOMP)Vlcg>/Snx3<tm1.1(KOMP)Vlcg>
- Sp7 (Sp7 transcription factor 7): Sp7<tm1Crm>/Sp7<tm1Crm> PMID:11792318
- Spry4 (sprouty RTK signaling antagonist 4): Spry4<Gt(pT1ATGBetageo)1Ruiz>/Spry4<Gt(pT1ATGBetageo)1Ruiz> PMID:12904583
- Src (src proto-oncogene, non-receptor tyrosine kinase): Src<tm1Sor>/Src<tm1Sor> PMID:1997203
- Ssq (sasquatch): Ssq/Ssq PMID:10021368
- Sufu (SUFU negative regulator of hedgehog signaling): Sufu<rgsc2062>/Sufu<rgsc2062> PMID:25760946
- Svep1 (sushi, von Willebrand factor type A, EGF and pentraxin domain containing 1): Svep1<tm1b(EUCOMM)Hmgu>/Svep1<tm1b(EUCOMM)Hmgu>; Svep1<tm1b(EUCOMM)Hmgu>/Svep1<tm1b(EUCOMM)Hmgu> PMID:27892606
- Tbx3 (T-box 3): Tbx3<tm1Pa>/Tbx3<tm1Pa> PMID:12668638; Tbx3<tm1.1(cre)Vmc>/Tbx3<tm1.1(cre)Vmc> PMID:17473172; Tbx3<tm1.1Moon>/Tbx3<tm2Moon> PMID:22203979
- Tent5a (terminal nucleotidyltransferase 5A): Tent5a<m1Mhda>/Tent5a<m1Mhda> PMID:26803617
- Tgfb2 (transforming growth factor, beta 2): Tgfb2<tm1Doe>/Tgfb2<tm1Doe> PMID:9217007
- Thrb (thyroid hormone receptor beta): Thrb<tm1.1Syc>/Thrb<tm1.1Syc> PMID:12677005
- Tmem132a (transmembrane protein 132A): Tmem132a<tm1b(KOMP)Wtsi>/Tmem132a<tm1b(KOMP)Wtsi>
- Tnf (tumor necrosis factor): Tnf<Bpsm1>/Tnf<+> PMID:26195802
- Trp53 (transformation related protein 53): Trp53<tm1.1Manf>/Trp53<tm1.1Manf> PMID:24013501
- Trp63 (transformation related protein 63): Trp63<tm2Brd>/Trp63<tm2Brd> PMID:16107615; Trp63<tm1Sin>/Trp63<tm1Sin> PMID:21677159; Trp63<tm3Aam>/Trp63<+> PMID:23775923; 4 more
- Twist1 (twist basic helix-loop-helix transcription factor 1): Twist1<tm1Bhr>/Twist1<+> PMID:12221714
- Wnt5a (WNT family member 5A): Wnt5a<b2b3077.1Clo>/Wnt5a<b2b3077.1Clo>
- Wnt7a (WNT family member 7A): Wnt7a<tm1Amc>/Wnt7a<tm1Amc> PMID:7885472; Wnt7a<m1Btlr>/Wnt7a<m1Btlr>
- Xmo4: Xmo4<1R>/Y
- Xtol: Xtol/Xtol<+>
- Xylt1 (xylosyltransferase 1): Xylt1<em1(IMPC)J>/Xylt1<em1(IMPC)J>
- Zbtb16 (zinc finger and BTB domain containing 16): Zbtb16<lu-3J>/Zbtb16<lu-3J>

Phenotype: abnormal limb morphology
any structural anomaly of the projecting paired appendages of an animal trunk, used in particular for movement and grasping; usually denotes the arm and/or legs in mammalian species
Identifier: MP:0002109
Synonyms: extremities: limb dysmorphology
Parent terms: is a limbs/digits/tail phenotype
Child terms with annotated genes: short limbs (124); long limbs (2); decreased limb number (9); abnormal forelimb morphology (192); abnormal hindlimb morphology (606); abnormal autopod morphology (537); abnormal limb bone morphology (617); abnormal limb development (149); hemimelia (7); abnormal limb position (9); abnormal limb muscle morphology (76)
